Organism: Homo sapiens
Source: Harmonizome dataset TargetScan Predicted Conserved microRNA Targets
Set type: microRNA
Association: target gene-microRNA associations predicted using conserved miRNA seed sequences
Measurement: association by computational motif search

Genes (1340):
DLGAP1, UBE2J1, ADAM19, LRRC17, RAB22A, STK38L, NAALADL2, ERICH3, TMEM181, MAP3K21, KLHL20, R3HDM1, COL25A1, SDAD1, NR4A2, CYRIA, PLEKHM3, PRPF40A, LMLN, LGI1, OTUD6B, LMBR1, SOX9, SRSF7, IL1RAPL2,
AUNIP, BRD10, ZNF280B, SH3PXD2A, ANKHD1, OXR1, GNPDA1, ANKRA2, VAT1L, CARF, LHX8, HNRNPA3, FAM91A1, EPG5, BECN1, LRRC40, SCN3A, ACTR3C, PGM3, GATM, HNRNPUL2, NRG3, PRDM1, SCN8A, STX2,
EPB41, PAAF1, PPARGC1B, ZBTB6, KLF10, TENT2, RAB15, FAP, SLC12A6, DPY19L1, RAB32, ZNF608, EAF1, SCN1A, SMIM11, COL9A3, MAML1, EED, ABL1, MKRN3, C3orf18, KIAA1549, SEC22A, CSAD, PTPN2,
RHOB, ELMOD2, TTC8, UBE2I, SYNGR3, ZSCAN29, STRIP1, LEPR, SEC23A, TENT5A, ZBTB11, CLIP4, SOCS3, POP1, METAP2, PAPOLB, STK39, CHST2, PDSS1, RASA1, GLDC, PFN2, PDE7A, SCN9A, WDR44,
BRD1, TMCC1, OMG, CCNK, DDAH1, TOGARAM1, SETD7, SGCB, VKORC1L1, GPR75-ASB3, KLHL28, ZPBP2, C9orf72, GRIA2, RRAD, IFNAR2, SCN2A, JOSD1, GOLGA1, CADPS, CALCR, OVOL1, CYYR1, PAPOLA, ZNF197,
SLC7A10, ITGA4, VPS13C, SLC25A34, JAKMIP2, CLRN1, ZNRF1, EXTL2, MAN1A2, FZD3, MIS12, NEFL, PPP4R4, NT5E, TTLL7, DBF4, RPS6KA2, SH3RF1, HBS1L, KSR1, P4HA2, CTHRC1, AKAP10, RCOR3, CAMK4,
FOXD1, LIN28B, COL13A1, RUBCNL, TAF4B, VSTM4, IL1A, NUS1, LARGE1, CAMK2D, PAWR, DACT1, PNKD, ANKRD17, SNX8, MICOS10, YTHDC1, PLPPR4, NFATC3, CCDC43, ASB3, ASB4, USP48, SPHKAP, ACTC1,
CHMP2B, ARHGEF6, KCNJ18, GALNT7, MAP4K4, SNAI1, MAST4, GALR1, CHD7, DLL4, RFTN2, CAT, DOLPP1, CPNE8, TXNDC5, GLCCI1, CDC37L1, PPIL3, ORC2, MIGA2, ELOVL5, CD2AP, PTPN13, DDIT4, NDEL1,
SYNCRIP, DOCK7, KXD1, RHEBL1, ATOSA, SEC22C, TANK, TENM3, RFX6, CHL1, MINPP1, SUV39H2, RNF157, BDP1, DESI2, SOCS1, HIVEP1, DPY19L3, RAB38, GCNT2, PCDH20, DNAJC13, TBC1D10B, GABRB1, FRZB,
ALG9, RAPGEF4, MMD, JPH4, PAFAH1B2, REV1, TFDP1, XPR1, ZNF644, MPL, KLHL24, MBTPS2, MZT1, ZNF746, RAB4B, RALGPS1, FAM43A, CYB561, SEMA3A, SH2B3, SLC41A2, PTPDC1, DIP2C, WWP1, JARID2,
PPID, CAPZA1, ITSN1, JAKMIP3, ESCO1, STOX2, CEP76, RPRD1A, FRMPD1, FOXG1, GALNT1, TMEM87A, MAP3K5, SPEN, STOML1, ABI3BP, CCNE2, UCP3, HLX, KDM3A, FHIP2A, LRFN2, RUNX2, PICALM, RASD1,
UBN2, ARID1A, UNC5C, IP6K3, NRP2, LIMCH1, TMEFF1, SLC29A3, CTTNBP2NL, TTBK1, TWF1, RAB8A, EPDR1, NSG1, GALNT3, SETD5, ST8SIA4, FAM110B, MSANTD3-TMEFF1, GNG10, DNAJC25-GNG10, SLC5A11, SIRT1, KMT2C, EPC2,
LCLAT1, WDR82, PARP8, LOX, PIK3CD, ERRFI1, GAREM1, CCDC120, PHTF2, BNC1, SAMD4A, LIN7C, AVL9, FLVCR2, FBXO32, MBOAT1, TIMP3, GRM5, TENM1, GMNC, TTPA, UBE2V2, PPP3R1, S100PBP, MBNL3,
PIGA, CARS1, MICAL1, CHORDC1, PTPRK, NAGPA, PGP, LYN, ITGB3, PPP1R14C, CBX2, BRWD1, MAT2A, ADGRA3, PIP4K2A, NEUROD1, DGKD, ERLIN1, VPS26B, GFPT2, SNTB2, YWHAZ, PON2, PRICKLE1, LRRC8D,
SEPTIN7, GCLC, ABCC9, PGCKA1, TOX, SLC35A5, INSIG2, ITGA6, IGF2R, CYP24A1, SNX30, CBX3, SSR3, ADAM9, TASP1, ITPK1, CAMK2N1, SNX10, C8orf44, RWDD4, CCDC117, PIGX, AP1B1, TNPO3, YPEL5,
SLC38A7, PRUNE2, CRACD, BRWD3, PSMD7, CEP350, RECK, RNF220, EVI5, GPR108, TMEM121, ASCC3, LCOR, IRS1, SLC30A4, LCORL, MARCHF6, GLCE, SEMA6B, BAHD1, GIGYF1, RAB11A, B4GALT6, ZMYND8, MAGI2,
SLC1A2, YPEL2, FBXL14, LMBR1L, JAK1, AGO3, TBC1D2B, CELSR3, PGM1, GRM3, FAM81A, SPAG9, FGD6, RELL1, STK17B, SCYL3, STXBP1, ARPC5, GRAMD2A, KCNA4, CDCA7, SHOC2, VAPA, ZNF382, NFAT5,
PPP1R12A, CEP41, DGKZ, RAB23, GNAO1, MLXIP, ADAMTS3, ZCCHC2, RBM12, MYBL2, PTP4A1, MEX3B, CHST1, HERC3, ZDHHC21, HDAC5, RARG, ZNF704, RAP1B, A1CF, CCDC71L, VAMP3, TNKS, SOX13, SCARA5,
PITPNM2, TMEM229A, RALGDS, RNMT, CAPN5, CSNK1G1, RAPGEF2, UBAC1, MXRA5, NRIP1, SNX33, GRB10, FNIP2, C1orf174, NRXN3, TUSC3, MFSD6, GUCY2C, BIRC6, EML4, SLC6A9, GOLGA4, STAC, LRRC8C, IFNLR1,
ANO4, TIA1, ZNF521, FKBP3, NHLH2, ADRA2A, MFHAS1, PLXNC1, SYPL1, ARHGAP26, GXYLT1, HECW1, ACAP2, NEFM, XPO1, CHD1, ZBTB39, ESPN, SNX6, MARCHF8, ELL, ADAMTS9, IRF4, ARID4A, MYH11,
PIRT, SNAPIN, STX17, ZNF71, RAD9B, WDR1, DORIP1, RARB, CNKSR2, PITPNB, KCNJ12, FNDC3A, PARP16, GPR26, SNX1, SOX12, RCBTB1, SIX4, GMEB2, CUL2, PPIL4, CCNT2, ATP2B1, TRPA1, TPRG1L,
SPCS3, DIP2B, MYO5A, DLGAP4, UBE3C, SMAD2, PNN, RFX7, NEDD4L, CPSF6, UBE2F, LRCH2, AVEN, SON, TMEM26, DNMT3A, DMXL2, FAM133A, TMEM170B, ITGA5, FHOD3, MARK1, CHKA, UBE2G1, CALB2,
ACVR1, NAA25, MAP3K12, SAMTOR, AP2A1, MIA3, NAP1L3, BNIP3L, ARL6IP6, ADAM22, TCIM, KIAA0408, RIMBP2, NECAB1, MIS18BP1, ATG5, UBN1, TSPYL4, COMT, BCOR, CSNK1A1, UBE2D3, LCP1, GALNT2, AP3S1,
BTBD10, PCGF5, CBLB, ZNF200, TTC28, BCL2L11, DCTN4, MAP6, KIF16B, SORCS3, WDR7, RORA, ZNF22-AS1, HHIPL1, REEP3, ADRA1D, CALD1, RAB7A, PPIP5K2, TCF7, RTN4R, C12orf76, RGL1, MCF2L, SLC35D3,
SRGAP3, MAGI3, LNPK, SLC7A11, ADGRL3, KRAS, SACK1F, RIOK3, SLC35B4, MTDH, TAOK1, USP2, ATRN, EEA1, VCF1, FAF2, ZFC3H1, MAST3, LHX1, ARID5B, ZFAND5, B3GNT5, NAPG, NECAP1, CACNB2,
MIER3, LSM14B, PTGFRN, ATP2B2, LIFR, AFAP1L2, THAP12, PDCD10, SLC5A3, STAG2, RAVER2, PPP1R2, CLCC1, RNF169, IER2, GDA, SACS, BAZ2B, STARD3, MEIS2, RGS2, GARRE1, SNX18, HEPHL1, PER2,
ATF1, SIK3, JAG2, SLC6A3, PLCXD3, MIER2, SMARCA5, VAT1, FANCF, PRRT2, BCL11B, BTBD7, RNF122, AP4E1, TET1, TACC1, STIMATE, PDCL, SLC35F4, EDC3, SSX2IP, DCX, BEAN1, PCDH10, EPB41L4B,
RFX2, CCNY, BRAP, EML1, ZBTB41, CRACDL, SMAP1, GNAI2, INO80D, MIB1, ATAD2B, TMOD2, EPB41L5, PHF20, PROSER1, HNRNPC, AMOTL2, DLG5, NEURL1B, DCUN1D3, PKNOX2, KLF13, RALGPS2, ARID4B, CCDC178,
HERC2, ZCCHC10, MARCHF4, TRIQK, LYST, CELF4, RAD23B, E2F3, PRRG1, POGLUT1, CBFB, CLOCK, GPCPD1, NADK, TDG, NCOA3, ANKS4B, PAG1, TNRC6A, SNX16, EYA2, RAPH1, CCDC148, SMARCD2, TBL1X,
RUNX1, MINAR1, NPTXR, SLC25A36, TNXB, HDAC9, LIN28A, PDGFRB, CECR2, SCAF4, MAN1B1, KCNJ3, PSD3, SEPTIN8, SNX29, FBXO28, UNKL, DAGLA, POU4F2, TRAPPC14, IFFO2, YAF2, ARFGEF3, SLC22A5, PGM2L1,
POLR1D, EDEM3, SEMA6D, IDH1, SUPT3H, CEACAM1, JADE3, DEXI, USP15, ERMAP, SYN2, ATL2, PPP1R18, TENT5C, MIMS2, CACHD1, DCAF5, UBE2D2, TIMP2, NHS, LPGAT1, RNF7, GSKIP, DSTYK, CCNJL,
NKX2-2, PI4K2B, FAM217B, NFIB, FXR1, DMD, VOPP1, NTNG1, PRCD, RASSF10, MNT, MYH10, PSME3, THBS2, USP45, HOXA11, SEC61A2, SH3KBP1, DHX40, SMAD1, REEP1, PSMD9, NRBF2, CELF3, CFL2,
SSBP2, SOCS6, ADRB1, FAM13C, BCL6, UBE2R2, FBXO45, ARL4A, CTNND2, SEC24A, TNIP1, SLC6A6, MBNL1, KLF11, MEX3D, OVOL2, NOTCH1, GTF2H1, STIM2, RASGRP3, SLC6A15, CCDC6, RASL12, COTL1, IKZF2,
PITPNM3, ZCCHC4, FIGN, IDE, TMEM106B, HTRA3, SUCLG2, PTPN21, POLR3G, TBPL1, ARL15, HOXB8, INTS2, ATP2A2, ZFP36L2, CIT, RAP2B, GLUD1, DDX46, CDC7, VIP, SLC9A4, SLC9A8, MVB12B, RAB3D,
CPEB3, PPP3CB, GNA13, FZD2, SBK1, PIEZO2, MTTP, P4HA1, PPARGC1A, CELF5, FYB2, BCL9, TRIM9, DENND1B, ZDHHC20, APBA1, NKTR, CA10, JDP2, TCP11L1, ZSWIM5, TUBGCP3, AZIN1, ADGRA2, KPNA6,
TULP4, IRF2BP2, ATP8B1, HYCC1, PPFIA2, FRMD6, TMEM97, FRK, PHF13, ELFN2, PCDH17, MFSD11, MRPS25, KCTD3, FAM199X, BSN, GABRA5, GRHL1, SIX1, GJA1, ZBTB18, MEX3C, SSBP3, NEDD4, SEL1L3,
PDE5A, SBF1, MFAP3L, LATS2, RAP2C, RCOR1, CNTN4, USP44, CEP85L, CPEB2, ACTN1, HMGB3, LDLR, NAV3, B3GALNT2, IRS2, TTC39A, YOD1, N4BP2, HCN1, SATB1, SLC38A1, HELZ, ABL2, USP37,
CAMK2N2, SETD1B, IRX4, PGGT1B, MBNL2, PRR14L, NID1, ZNF264, SURF4, BDNF, TMC7, MID2, OSBPL8, KALRN, E2F7, ZSWIM6, HPS4, MAFG, RNF44, AHNAK, STYX, SPAST, RGS6, LRRC3, MAB21L1,
CLCF1, SERPINE1, SOX4, HLF, RTKN2, CNOT6, GOT2, SATB2, PPP3CA, NKAIN2, NHSL3, NAP1L1, SPTLC2, PLS1, C8orf44-SGK3, CDK12, SGK3, KREMEN1, PAX3, ESRRG, ARAP2, FAM13A, FOXO3, KCTD7, TPM4,
ARK2C, NOD2, TMTC3, NR3C1, PELI1, PDP2, TSPAN33, NCAM1, GPT2, MATR3, PLAGL2, ME1, RANBP9, TLCD4, PBRM1, PCDH19, CDH13, NEGR1, HOOK3, RAB39B, RBM15B, SSH1, MTX3, ARHGEF3, HSPA5,
NFYB, VAV3, AMOTL1, FBXO34, KPNA3, PITX1, ZNF711, PPTC7, TAB3, RASAL2, PUS10, SOS1, CHIC1, HIPK2, ZBED4, RABL6, TRIM23, NPAS2, DTNA, PER3, NCOR2, IER5, GAN, PLEKHO2, PHACTR2,
RNF170, IGF1, PIK3R2, CEP44, KATNBL1, KIF3A, CERS6, ABCD2, RASSF4, PCGF3, SFXN1, SEC23IP, GZF1, NREP, ARMH3, PHETA1, DOC2A, PRKAR1A, ZFYVE26, ZNF518A, TRIL, KHNYN, WASHC4, ACTR1A, RUNDC3B,
PLCG1, PLPP5, PLEKHA7, WIPF3, PPM1E, RAI14, PHIP, RASGEF1A, ARL10, SSH2, SLC39A11, SLC44A5, TRDN, ING5, SLC12A5, SIDT2, C19orf12, VANGL1, FYCO1, CHD9, JUNB, ELAVL3, PLCB4, EOGT, RALGAPB,
MIDEAS, RANBP10, NALF1, NOVA1, UBE2O, SUSD6, ATP8B2, PEX3, CRCP, SLC25A30, ERG, FBXL20, CNGB3, SLC22A23, TLL2, MARCKS, ADAMTS14, IL2RA, TNRC6C, NCALD, YTHDF3, OSTM1, CAMTA1, FRS2, PTBP3,
ERC2, EFNA3, CACNA1D, ZEB2, SEZ6L, ZNF652, ALPK3, MAU2, SGMS2, DPYSL2, UST, ATXN1, ZBTB10, ZNF770, RFFL, TRERF1, CHFR, FUT4, KCTD5, TRAM2, KMT2D, MBD6, MAL, STX16, SEC62,
CEP170B, PDSS2, UNC5D, SPTY2D1, SIAH2, ZNF148, NRG2, EPHB2, WWTR1, PABPC1L2B, PABPC1L2A, TSPAN2, SLC36A1, ZBTB7A, AP3M1, CHD5, DIPK2A, MAF, BEND4, SAP30BP, EIF5A2, CMTM4, DLG2, EVI5L, ARL4C,
EFR3A, STK35, GID4, MOV10, PROM1, NTM, ADAM12, TRPM7, MAP3K1, GOSR2, CACNA1C, ZDHHC17, BEND3, DLGAP2, FAM168B, ZCCHC14, RIMS1, PHC3, ELMO1, B3GAT1, SAMD8, COPS7B, EDNRA, RPRD2, PLXNA1,
CABLES2, NUAK1, ARID3A, GRHL2, CERT1, NFIA, NUCKS1, ZYG11B, MCTS1, SOBP, NR2F2, LARP1, PRTG, DENND5B, VAV2, CRKL, KIF3C, TSC1, ERAP1, MAP3K2, KDM6B, FOXA1, SLC16A14, TNRC6B, ADAMTS6,
WIPF1, LRP6, LYSMD3, CALML4, ELL2, FNDC3B, CORO2A, PLXNA2, LRRC58, ADO, STXBP5, MRTFB, AFF3, NOL4L, CILK1, FBXL17, NR3C2, TENT4B, GLI2, DENND11, SLC35F1, FLVCR1, BACH1, FAM131B, TMEM192,
RLIM, CAMKK2, ADAM11, IPMK, PIP4K2B, TMEM121B, HIC2, ZSCAN22, BCL2, SLC38A2, EBF3, GDNF, CCPG1, ADRA2B, EGR3, CSRNP3, EPN2, UBE2K, AFF4, FOXP4, MTCL2, BMP7, PPP1R9A, GIGYF2, WBP1L,
CTDSPL2, HYCC2, ATP8A1, NR5A2, WNK3, MAP3K13, PALM2AKAP2, DSEL, SDK2, TNPO1, CPEB4, RBFOX1, PEAK1, TP53INP1, ELK4, NF1, ENAH, IGF1R, LHFPL2, NUFIP2, GRIN2A, ADAMTS5, GPR180, DCP2, B4GALT5,
LPP, NCS1, CNTN2, KMT2A, KLF9, NSD1, DRP2, SNX27, FAM124A, AMER1, ILDR2, TMEM135, STC1, TEAD1, ONECUT2, HTT, BBX, HCFC2, SLC7A6, SLC4A7, TRAF3, SP4, SLC39A10, MYSM1, FRMD4A,
SCAMP1, USP47, CALU, NRK, HIPK1, RAB27B, LARP4, CYLD, ZNF507, SEPTIN3, CCDC97, NACC2, ZNF831, ZCCHC24, SEC14L2, CLN8, MARCHF3, MICAL3, BCL11A, PDE4D, ANKRD52, WNT7B, TADA2B, AGO1, MDM4,
DCP1A, C21orf91, CADM2, OTULIN, KCNN3, ATRNL1, STX6, ZBTB34, BACH2, SENP5, QKI, MECP2, KLF12, VASH1, BNC2

Gene set: hsa-miR-30e
Link: http://www.targetscan.org/cgi-bin/targetscan/vert_70/targetscan.cgi?mirg=hsa-miR-30e
